Relations of Homo sapiens TMSB4Y in MSigDB transcription factor motif sets, through Pathway Commons

TMSB4Y has its expression controlled by CDC5L; TFAP2A.